Organism: Homo sapiens
Source: Enrichr library lncHUB lncRNA Co-Expression
Set type: genes whose expression correlates most with the named gene across public RNA-seq samples
Resource: https://amp.pharm.mssm.edu/lnchub/

Genes (100):
- SMOC1 (SPARC related modular calcium binding 1)
- PCDHGA6 (protocadherin gamma subfamily A, 6)
- ASIC1 (acid sensing ion channel subunit 1)
- DSCAML1 (DS cell adhesion molecule like 1)
- NRXN2 (neurexin 2)
- PCDHGA2 (protocadherin gamma subfamily A, 2)
- SEZ6L (seizure related 6 homolog like)
- SERP2 (stress associated endoplasmic reticulum protein family member 2)
- GAREM2 (GRB2 associated regulator of MAPK1 subtype 2)
- LRRTM3 (leucine rich repeat transmembrane neuronal 3)
- MAST1 (microtubule associated serine/threonine kinase 1)
- PCDHGA11 (protocadherin gamma subfamily A, 11)
- GDAP1L1 (ganglioside induced differentiation associated protein 1 like 1)
- SHD (Src homology 2 domain containing transforming protein D)
- RND2 (Rho family GTPase 2)
- PCDHGB6 (protocadherin gamma subfamily B, 6)
- ZDHHC22 (zDHHC palmitoyltransferase 22)
- LRRC4C (leucine rich repeat containing 4C)
- PCDHGA8 (protocadherin gamma subfamily A, 8)
- PLPPR1 (phospholipid phosphatase related 1)
- UNC79 (unc-79 subunit of NALCN channel complex)
- SMIM45 (small integral membrane protein 45)
- SHC3 (SHC adaptor protein 3)
- SCRT1 (scratch family transcriptional repressor 1)
- LHFPL3 (LHFPL tetraspan subfamily member 3)
- PCDHGA12 (protocadherin gamma subfamily A, 12)
- PCDHGB3 (protocadherin gamma subfamily B, 3)
- RAB33A (RAB33A, member RAS oncogene family)
- SCD5 (stearoyl-CoA desaturase 5)
- GRIA4 (glutamate ionotropic receptor AMPA type subunit 4)
- PCDHGA4 (protocadherin gamma subfamily A, 4)
- PDZD4 (PDZ domain containing 4)
- MMD2 (monocyte to macrophage differentiation associated 2)
- ACTL6B (actin like 6B)
- PCDHGB1 (protocadherin gamma subfamily B, 1)
- CMTM5 (CKLF like MARVEL transmembrane domain containing 5)
- BCAN (brevican)
- SOX8 (SRY-box transcription factor 8)
- LINGO1 (leucine rich repeat and Ig domain containing 1)
- PCDHGC3 (protocadherin gamma subfamily C, 3)
- BTBD17 (BTB domain containing 17)
- RGR (retinal G protein coupled receptor)
- PCDHGA1 (protocadherin gamma subfamily A, 1)
- PCDHGA3 (protocadherin gamma subfamily A, 3)
- KIF21B (kinesin family member 21B)
- GALNT13 (polypeptide N-acetylgalactosaminyltransferase 13)
- DRP2 (dystrophin related protein 2)
- ATCAY (ATCAY kinesin light chain interacting caytaxin)
- TNK2 (tyrosine kinase non receptor 2)
- PCDHGB5 (protocadherin gamma subfamily B, 5)
- OLIG1 (oligodendrocyte transcription factor 1)
- PCDHGA7 (protocadherin gamma subfamily A, 7)
- PCDHGB4 (protocadherin gamma subfamily B, 4)
- GRIK4 (glutamate ionotropic receptor kainate type subunit 4)
- NLGN3 (neuroligin 3)
- ELAVL3 (ELAV like RNA binding protein 3)
- SEPTIN3 (septin 3)
- TLCD3B (TLC domain containing 3B)
- CSPG5 (chondroitin sulfate proteoglycan 5)
- NEU4 (neuraminidase 4)
- RTP5 (receptor transporter protein 5 (putative))
- CRMP1 (collapsin response mediator protein 1)
- ADAM22 (ADAM metallopeptidase domain 22)
- PCDHGA5 (protocadherin gamma subfamily A, 5)
- PCDHGC5 (protocadherin gamma subfamily C, 5)
- MAP2 (microtubule associated protein 2)
- LHFPL4 (LHFPL tetraspan subfamily member 4)
- MYT1 (myelin transcription factor 1)
- ATAT1 (alpha tubulin acetyltransferase 1)
- GPR173 (G protein-coupled receptor 173)
- KLRC3 (killer cell lectin like receptor C3)
- ASIC4 (acid sensing ion channel subunit family member 4)
- LRRTM2 (leucine rich repeat transmembrane neuronal 2)
- RNF112 (ring finger protein 112)
- SMIM18 (small integral membrane protein 18)
- PCDHGA9 (protocadherin gamma subfamily A, 9)
- GRIK2 (glutamate ionotropic receptor kainate type subunit 2)
- SLAIN1 (SLAIN family member 1)
- RASGEF1C (RasGEF domain family member 1C)
- PCDHGB7 (protocadherin gamma subfamily B, 7)
- PCDHGA10 (protocadherin gamma subfamily A, 10)
- RASSF2 (Ras association domain family member 2)
- FAM181B (family with sequence similarity 181 member B)
- DSCAM (DS cell adhesion molecule)
- GRIA3 (glutamate ionotropic receptor AMPA type subunit 3)
- TNR (tenascin R)
- PHYHIPL (phytanoyl-CoA 2-hydroxylase interacting protein like)
- PCDHGB2 (protocadherin gamma subfamily B, 2)
- FXYD6 (FXYD domain containing ion transport regulator 6)
- DNER (delta/notch like EGF repeat containing)
- SNTG1 (syntrophin gamma 1)
- APC2 (APC regulator of Wnt signaling pathway 2)
- GPR162 (G protein-coupled receptor 162)
- SHISA7 (shisa family member 7)
- TMPRSS5 (transmembrane serine protease 5)
- ATP6V1G2 (ATPase H+ transporting V1 subunit G2)
- PCDHGC4 (protocadherin gamma subfamily C, 4)
- CACNG2 (calcium voltage-gated channel auxiliary subunit gamma 2)
- NLGN2 (neuroligin 2)
- OLIG2 (oligodendrocyte transcription factor 2)

Gene list: LINC02440
